adenylyltransferase activity (GO:0070566)
Caenorhabditis elegans, WormEnrichr library GO Molecular Function GeneRIF

Set type: genes linked to the term through PubMed papers that mention both

Genes (10):
gld-4, gld-3, fbf-1, rnp-8, cye-1, pps-1, gld-2, cdk-2, gld-1, ccf-1
